Ttf2 (transcription termination factor, RNA polymerase II)
Mus musculus, TFLink, small-scale evidence

Targets (2):
- Tg (thyroglobulin): inferred by curator [TRRUST]; PMID 9214635, 29087512
- Tpo (thyroid peroxidase): inferred by curator [TRRUST]; PMID 9214635, 29087512
